Gene set: PMC2781748-btp510 Supplemental 5 network.txt--MAP2K6 MAP2K6
Species: Homo sapiens
Database: Enrichr library Rummagene kinases
Study: PMC2781748
Set type: gene sets mined from supplementary tables of open-access papers
Resource: https://rummagene.com/

Genes (185):
ADAM10, ARHGEF12, ATF2, ATF4, BAD, BAX, BCL2, BCL2L1, BID, BLNK, BRAF, CASP3, CASP6, CASP7, CASP8, CASP9, CCL4, CCL4L1, CCL4L2, CCL5, CCND1, CCR1, CCR3, CD244, CD247,
CD28, CD80, CDC25A, CDC25B, CDC42, CDC6, CDH1, CDKN1A, CDKN2A, CDKN2B, CSF2, CTNNB1, CTNND1, CXCL1, CXCL2, CXCL3, CXCR2, DAXX, DDIT3, DFFA, DOCK1, EGFR, EIF4B, EIF4EBP1, ELK1,
ELK4, FADD, FARP2, FAS, FCER1G, FOS, FOSL1, FOXO1, FYN, G6PC1, GAB2, GAB4, GRB2, GSK3B, HBEGF, HIF1A, IFNG, IKBKB, IL1B, IL6, INS, INSR, IQGAP1, JUN, JUND,
KDR, KIR2DL1, KIR2DL2, KIR2DL3, KIR2DL4, KIR2DL5A, KIR2DL5B, KIR2DP1, KIR2DS1, KIR2DS2, KIR2DS3, KIR2DS4, KIR2DS5, KIR3DL1, KIR3DL2, KIR3DL3, KIR3DP1, KIR3DS1, LCK, LCP2, LEPR, LYN, MAP2K1, MAP2K2, MAP2K3,
MAP2K4, MAP2K6, MAP2K7, MAP3K1, MAP3K10, MAP3K12, MAP3K13, MAP3K14, MAP3K20, MAP3K5, MAP3K6, MAP3K7, MAP3K8, MAP4K1, MAP4K2, MAP4K3, MAP4K4, MAPKAPK5, MAPT, MAX, MEF2C, MET, MINK1, MMP7, MOS,
MTOR, NEUROG3, NFATC4, NFKBIA, NLK, PAK1, PAX6, PCNA, PDK1, PDPK1, PDPK2P, PDX1, PIM1, PITX2, PKMYT1, PLCG2, PLK1, PPARD, PRKCZ, PTK2, PTK2B, PTPN11, PTPRC, RAC1, RAF1,
RAPGEF1, RASGRP1, RB1, RHEB, RHOA, RND1, ROBO1, RPS6, SFN, SH2D1A, SLC2A4, SLC9A1, SNAI2, SOCS3, SRC, STMN1, SYK, TAB1, TAB2, TJP1, TNF, TNFRSF10A, TNFRSF10B, TNFRSF10C, TNFRSF10D,
TNFRSF11B, TNFRSF1A, TNFRSF1B, TNFSF10, TP53, TRADD, TRAF2, TRAF6, TYROBP, ZAP70
